Organism: Homo sapiens
Source: Enrichr library Elsevier Pathway Collection
Set type: genes taking part in a curated pathway
Resource: http://www.transgene.ru/disease-pathways/

Genes (11):
NF2, CXCL8, TNC, MDM2, FCGR1A, PDGFRA, TGFB2, CDKN2A, IGF2, TNFRSF10C, TGFB1

Gene set: Proteins Involved in Ependymoma
